GO term: dehydroascorbic acid transmembrane transporter activity
Species: Drosophila melanogaster
Database: Gene Ontology annotations
Description: Enables the transfer of dehydroascorbate, 5-(1,2-dihydroxyethyl)furan-2,3,4(5H)-trione, from one side of a membrane to the other.
Identifier: GO:0033300
Synonyms: dehydroascorbate transporter activity
Parent terms: is a vitamin transmembrane transporter activity
Aspect: molecular function
Evidence codes: ISS sequence or structural similarity

Genes annotated directly (1):
- nebu (nebulosa): enables, ISS
